# ZNF497 (zinc finger protein 497)

Organism: Homo sapiens
Source: ChEA3 tissue library, fibroblast
Content: genes co-expressed with the factor in samples of this tissue

Co-expressed genes (300):
RP11-434D12.1, RP4-609E1.2, TMEM14DP, RP11-445P17.6, DNAAF8, RP11-771F20.1, RALBP1, LENG9, CEACAMP6, SMARCE1P1, HMGB1P45, RP3-342P20.2, SPRYD3, RP11-151F5.2, SPDYE21, KBTBD12, COL27A1, RP11-305B6.1, RP11-193F5.4, RP11-465N4.2, AOC4P, MSRB1, NCBP3, ZACN, GSTT4,
CTD-2290C23.2, RPL21P112, RP11-701I24.1, RCVRN, RP11-546B8.5, RP11-665C16.8, PHKG1, SOAT2, AP000344.4, FABP5P11, FGF9, HEXD, PHF2, RP11-3D23.1, EIF5P1, GSTM4, MOSPD3, TIMM8B, SLC11A1, ARIH2P1, F2RL3, GTF2IRD1, RP11-464D20.2, EFHC2, MTND1P15,
RP11-402G3.4, RP11-337C18.4, RP11-401E5.2, RPL12P25, SLC7A9, TMEM101, LIPT1, CTC-329H14.1, MAP1S, CD320, DAZAP1, AC008132.13, DUSP10, CTRL, FCHSD1, NPM1P33, DNAH9, ZNF446, ST8SIA3, RPS6P20, TMEM14B, RP11-162A23.5, GNB1L, AC092610.12, SRP54-AS1,
HMGB1P18, NPM1P39, TKFC, RP11-12K11.1, FUT1, CYP3A7-CYP3A51P, LRRC3, HSD17B13, SLC8B1, HSPA8P7, HDDC2, HOXA5, E2F6, GAPDHP72, CYP2B6, RNF214, RP11-347C12.3, RBM41, AC006335.11, PXMP4, RABGGTA, LRRC58, ZNF490, CTD-2192J16.22, DGCR5,
COMMD10, PTGR1, AC079150.2, RAX2, AC024937.4, NACAP8, AC074019.2, ACTG1P17, AS3MT, AC110926.4, FUT8, MLIP, YBX1P10, PDCD6IPP1, ANKMY1, AC013429.4, CFL1, C3orf62, BCL2L13, RPL23AP41, WBP4, MRE11, RP5-994D16.12, ESS2, AGBL2,
GEMIN2, RP11-306K13.1, C16orf95, ELF5, CD40LG, CTC-479C5.12, CINP, CTSW, GGACT, CCDC150, RBM43, AKAP8, PROSER2, RP11-529H20.3, MT1CP, AC079922.2, DPM3, GPAA1P2, YBX1P1, SIGLEC8, MAPT, MYG1, CTB-187L3.1, ARHGEF18, RP11-367E12.4,
MICOS10, MT1P1, EIF5AP2, SUCLG1, TCEAL4, CHRNE, DDX50, VPS13D, MS4A7, FAM133CP, HHIPL2, RP11-475C16.1, STAP2, PLCD4, ZNF675, SRP72P2, CRTAM, LRTOMT, RPS15AP40, MRO, RP11-321N4.5, STK10, RP11-174O3.3, FOXE1, ATG10,
FAM222B, MIF4GD, C14orf93, CD300LG, TSLIG3C, CTD-2262B20.1, DNAH10OS, RDM1, C2orf92, PSMF1, RP11-617J18.1, MIXL1, TSPAN19, KCNA4, HAUS8, MED18, CPB1, HOXB5, FRMD4B, AC005752.10, TBXAS1, ST13P5, ZFHX4, KIAA0930, TBC1D2,
AGPAT3, TPGS2, TMEM266, PRAMENP, SNAPC1, RPL21P131, TREH, RP11-715J22.1, RP13-130D24.1, CBR3, AP003068.18, SCNN1G, PON1, RP11-80H18.3, ORAI2, BCL2L14, C11orf68, MALSU1, RAB4B, PDAP1, RP1-95L4.4, ZNF394, SPACA9, ZNF726, TSGA13,
ZBTB46, FAM153B, RP11-170N16.2, OLA1P2, HLA-V, LY6G5B, CEACAM19, ANP32B, RPL36A-HNRNPH2, CARM1LP, ANGPT4, RUNDC1, TBC1D3I, SCAI, AC012454.4, TBC1D30, POLR2F, MRPS18A, AC005522.6, WDR45, PLA2G4B, CD28, CNOT6L, PLEKHG3, PAQR7,
KLHL33, MTF2, PTMA, PEX2, JMJD7-PLA2G4B, RP3-499B10.3, TEN1, RP11-161H23.10, FAHD2CP, RPL3P4, RTF1, CHCHD7, PTENP1, TIFA, EID2, PELO, GOLGA2P11, SEPTIN12, CCL15, SPOUT1, RPL12P13, MRRF, FRA10AC1, TOE1, CLEC4G,
TMEM231, MTND1P10, CEP63, MRPL52, RP11-481H12.1, RUFY2, MOCOS, SRP68, MTCO1P25, TRIM60, NLRC3, DLEC1, IGHVII-28-2, TIMM22, RP11-849H4.2, ITFG2, RPS20P21, BMP4, TMEM260, TMEM184A, POTEI, STIMATE, LPP, ARRB1, PTCD1
